# indomethacin

Organism: Homo sapiens
Source: DrugCentral

Targets (19):
- GLO1 (glyoxalase I): pKi 4.74; enzyme
- PTGER2 (prostaglandin E receptor 2): pKi 7.691; gpcr
- AKR1C2 (aldo-keto reductase family 1 member C2): pIC50 4.44; enzyme
- DHRS9 (dehydrogenase/reductase 9): pIC50 4.85; enzyme
- AKR1C4 (aldo-keto reductase family 1 member C4): pIC50 4.27; enzyme
- AR (androgen receptor): pEC50 9.85; nuclear hormone receptor
- NAPRT (nicotinate phosphoribosyltransferase): pKi 9.82; enzyme
- PPARG (peroxisome proliferator activated receptor gamma): agonist; pKd 7.38; nuclear hormone receptor
- AKR1C3 (aldo-keto reductase family 1 member C3): pIC50 7; enzyme
- PTGDR2 (prostaglandin D2 receptor 2): pKi 6.53; gpcr
- CXCL8 (C-X-C motif chemokine ligand 8): pIC50 7.3; cytokine
- ABCC1 (ATP binding cassette subfamily C member 1 (ABCC1 blood group)): pIC50 4.92; transporter
- ABCB1 (ATP binding cassette subfamily B member 1): pIC50 4.49; transporter
- AKR1B1 (aldo-keto reductase family 1 member B): pIC50 5.22; enzyme
- PTGES (prostaglandin E synthase): pIC50 4.39; enzyme
- PTGS2 (prostaglandin-endoperoxide synthase 2): inhibitor; mechanism of action; pIC50 6.33; enzyme
- MT-CO2 (mitochondrially encoded cytochrome c oxidase II): pIC50 6.21; enzyme
- KCNA7 (potassium voltage-gated channel subfamily A member 7): pKi 7.5; ion channel
- PTGS1 (prostaglandin-endoperoxide synthase 1): inhibitor; mechanism of action; pIC50 7.21; enzyme
